Organism: Homo sapiens
Source: Harmonizome dataset DisGeNET Gene-Phenotype Associations
Set type: phenotype
Association: gene-phenotype associations curated from genetic association studies
Measurement: genetic association by data aggregation from genome-wide association and other genetic association studies

Genes (8):
FGF21, GCG, IGFBP1, LEP, NPY, PPARGC1A, UCP1, VEGFA

Gene set: Catabolic State
Link: https://www.disgenet.org/browser/0/1/0/C0853892
